# PMC4712971-ott-9-191.nxml--Up Co-Regulated

Organism: Homo sapiens
Source: Enrichr library Rummagene signatures
Set type: gene sets mined from supplementary tables of open-access papers
Resource: https://rummagene.com/

Labelled up (26):
ACSL1 BACH2 BHLHE41 CD44 CD8A CNR1 CXCR4 GBP1 GBP2 GBP3 HOXA5 ICAM1 INHBB IRF1 IRF9 KIF21B MAFK MX1 MX2 NEGR1 PGM2L1 PPARGC1A PTHLH RAB6B REEP1
TRIM3

Study: PMC4712971
